Cell type: Natural killer T (NKT) cells, NA
Species: Mus musculus
Database: singleCellBase
Papers: Tumor-Derived Retinoic Acid Regulates Intratumoral Monocyte Differentiation to Promote Immune Suppression
Tissue: NA

Markers, PMID 32169218 (2):
Nkg7, Cd3e
